# positive regulation of non-canonical NF-kappaB signal transduction

Organism: Sus scrofa
Source: Gene Ontology annotations
Aspect: biological process
Evidence codes: IBA biological aspect of ancestor; IDA direct assay; IEA electronic annotation

Any process that activates or increases the frequency, rate or extent of the non-canonical NF-kappaB cascade.

Genes annotated directly (3):
- SASH1 (SAM and SH3 domain containing 1): involved in, IBA
- SHARPIN (SHANK associated RH domain interactor): involved in, IBA
- HMGB1 (high mobility group box 1): involved in, IDA PMID:14660645

Genes annotated directly: involved in, IEA (25):
AGER APP CCL19 DDX3X HAVCR2 IFI35 IL18 IL18R1 LAPTM5 NLRP12 NMI NR3C2 PHB1 SPHK1 TCIM TNF TNFRSF11A TNFSF11 TREM2 TRIM21 TRIM26 TRIM44 TRIM55 TRIM56 VCP

Genes annotated directly: involved in, IBA; IEA (4):
C1QTNF4, LRRC19, RBCK1, TRIP6

Identifier: GO:1901224
Synonyms: activation of non-canonical NF-KB signaling; activation of noncanonical NF-kappaB signaling; activation of noncanonical nuclear factor kappaB (NF-kappaB) pathway; positive regulation of NIK/NF-kappaB cascade; positive regulation of NIK/NF-kappaB signaling; positive regulation of non-canonical NF-KB signaling
Parent terms: is a regulation of non-canonical NF-kappaB signal transduction; is a positive regulation of intracellular signal transduction
Regulates: positively regulates non-canonical NF-kappaB signal transduction
